Organism: Homo sapiens
Source: Harmonizome dataset COSMIC Cell Line Gene Mutation Profiles
Set type: cell line
Association: gene-cell line associations by mutation of gene in cell line
Measurement: gene mutation by data aggregation

Genes (1409):
NCAPG2, APC, PCDHA7, CEP170B, POU2F1, PDE4DIP, OR1G1, ARHGAP15, SNAP91, SSTR4, ZNF850, CADPS, DCHS2, OR7G3, CHKB, SYNJ2BP, OLAH, HSCB, ZNF613, MFN1, HPSE, ZNF471, THSD1, FANCD2, PIK3CA,
ANKRD20A1, TXNIP, HCCS, DSN1, CD63, MYO6, ASAH1, CNOT4, SPTY2D1, NLRP11, UTRN, WSCD2, ANKRD45, ACER3, AHSA1, ACVR1, CLDN2, SNX18, OVCH1, ZNF506, CDH9, DZIP1, MYH11, INPP5J, EFS,
CYP2A6, XYLT1, ARHGAP12, ALDH3B2, FAT3, TRIM64C, VILL, UGDH, KDM5B, SLC6A19, EYS, DOCK5, CERS3, RNF113A, POFUT2, KIF19, FGFR1OP2, TLR1, ARHGAP31, CUX1, NANOGP1, PLAT, RPL39L, SPTB, AK7,
LRRFIP2, SLC7A9, ELF2, SLCO5A1, SESN3, PCDH15, PABPC4, LRRC4C, IDO1, DMXL2, EZH2, KMT2D, DDX46, TUT4, PTPRC, MYL5, RPS6KA3, EPHA4, ZNF569, CYTH4, AMPH, MTDH, CABP2, PRMT9, NFKB2,
SLC22A12, MMUT, RB1CC1, HERC1, LCP2, CTBP2, CENPF, RNASE12, CYB5R4, FRYL, PDCD11, KCNAB2, BTBD7, FBXW7, CEP128, MBNL1, PITRM1, GALNT17, IGSF1, NUDT1, SLC10A3, RYR2, IPO5, MYT1, BPIFC,
VCAN, ZNF519, WDR93, ABCC8, SMARCA1, ARID4A, CCDC141, CCDC144A, CEP170, SLC6A4, HTR2A, CHMP2A, DCN, ABHD15, PFDN2, ZNF391, GIMAP4, C6, GSTK1, ARMCX4, PIK3R3, UBE4B, RPL11, RHOV, CENPE,
SCAF4, SMG1, ITGB2, MMRN1, PIP4K2A, ZNF496, SARNP, ATAT1, LRRC2, TENT4B, ZNF106, ASTN1, GTF2A1, TLR8, TAS2R13, RCBTB2, CNTN1, RPP40, LRRK2, ATP6V0A4, MAGEB5, CCN5, AGFG2, BICC1, TENM4,
TSSK3, RXRG, NKAIN3, PRR12, PRF1, FAN1, BCAN, LMO7, ADH1B, PRMT8, COL4A3, MYH2, PTEN, RSPH3, ARHGAP32, CACNA2D3, PRADC1, TDRD6, DDX60L, SYNCRIP, DAXX, ANGPTL5, GLB1, ARHGAP5, UBA6,
SH3BP5, RSPH4A, FAT2, TP53BP2, GALC, C2CD3, ACACB, CADPS2, MUC12, PDE3A, UBASH3A, MYBPC2, EFCAB5, ZMYM1, SLC18A3, CLCN4, CAPRIN1, SORCS1, IGSF9B, NIPBL, ZNF257, TNIP2, COL14A1, GALNT5, PKHD1,
CAMSAP2, MARCHF5, AQR, TNMD, PDIA4, CLNS1A, TRIM4, TACR1, SLC33A1, ZNF530, MYH13, ARRDC5, NEK8, ZZEF1, CAMK2A, LAMP1, CABIN1, DNAJC25, AGFG1, PBRM1, GABRA2, NFS1, CLEC16A, CYP4F12, ZBTB26,
CT45A1, MAGEB16, REV3L, ASF1A, DHX8, PARN, LRRIQ3, CEP350, PLA1A, CCDC60, OSBPL3, MYOM2, SPNS3, NTNG1, ZNF432, SLC1A4, NCR3LG1, TNIK, AIP, SLCO1A2, ARPP21, BCCIP, SLC38A11, HAUS6, STAT5B,
KCNH7, C5, SYTL5, KIAA1671, ABCB4, GPSM2, NEGR1, ACSM2B, MASTL, ZNF17, ANKRD6, KIF4B, OR51A4, ZNF124, TOP2A, ZMAT4, MCF2, DNAJC21, TM9SF1, MDN1, BNC1, HSPG2, URB1, TRIML2, SLITRK6,
PLA2R1, MAP4, CHD8, PCLO, TMEM156, MUC16, RYR3, LRIG2, FREM3, HEPH, IGFL1, CPNE4, ROR1, FAM47B, DDX53, OR5D13, ITGB4, ZNF232, WDFY4, PCDH11X, MYO18B, TRIM64B, HIPK3, AOX1, CYP2E1,
ANKRD42, AMOT, USP15, IL26, UPRT, RAB3C, PROS1, MYOT, GTPBP10, TBC1D30, RFT1, CNKSR2, F11, TTBK2, FAM193A, PSG3, PLA2G2A, CYP4F2, MAP7D2, HARS2, TFB2M, NOTCH4, MZF1, DPP10, TTC17,
ZNF182, PCDHAC2, DCAF7, ZNF479, ATP8B2, AHNAK2, RGS7, F13B, VPS13C, NME7, RPTOR, TLN2, ELOF1, ZNF350, FAM184A, CFAP46, TP53, CPAMD8, PTPN14, ITPR2, ZEB2, TSHZ3, MBTPS1, MPP1, ZNF823,
HYDIN, ZNF626, ZIC5, KCNE2, NDFIP2, COL6A2, FOXD4L1, ELAC2, C3, ZNF454, INTS6L, UNC79, TMOD2, USP24, GPR155, GPM6A, DZIP3, HDAC6, MYH3, RPGR, KIF24, CDO1, LDLR, TBATA, TCF12,
MAP3K10, COBL, OR52E2, RSPH6A, GPR55, PLEKHG7, NAV2, OSGEP, IFI44, MMP12, CHGB, KHSRP, FBN3, ZNF157, POLE, OR4A13P, PNN, MYH1, ACAD10, ARSH, ARHGAP45, PIWIL4, SEC63, RPA4, ANXA3,
SLC5A12, TM4SF4, PMS1, SPATA31F1, EPPIN, NUDT17, NEK1, ZDHHC9, ACSM5, PPFIBP1, CARD6, OR5AN1, CPVL, KIR3DX1, ALDH1A2, ZNF534, ZNF729, AGBL5, CLSTN3, SLC43A1, SMYD5, ALB, OR7A17, ZNF99, ADGRF2P,
NSD2, PQBP1, RTL4, MME, SLC22A11, NOTCH2, ZNF22, PSD2, SGF29, ZNF70, MAP3K15, ABCC4, ADGRE2, CCDC191, FUT8, CARMIL3, OR6C75, MUSK, LMOD3, ST13, USP5, DEFB123, ITGA2, MACF1, VGLL2,
USP46, CYP2J2, ISM2, SLC15A4, SERPINB9, EDARADD, XIRP2, SYNE1, PI4KB, SRGN, SLC5A8, S1PR4, UGT2B10, REST, PRPF38A, JAK1, SNCG, CACNG6, BRINP2, NRXN1, SQOR, SYNPO, MTMR4, H2BC17, DDX39B,
RBL2, DISC1, MTREX, PCDHA6, BACE2, DENND1A, IL16, NCAM1, TRIP12, MYBBP1A, WNT16, DNAH2, GAREM2, SORCS3, PDHA1, PCDHGB3, NBEAL1, SAMD7, OR10R2, NEB, ZFHX4, CELF5, MND1, MYH7, HMGCL,
STAT5A, ANXA7, GPIHBP1, NLRP8, SMYD3, ACSM3, PTRH2, ZIK1, OR6C3, NACA, SLC36A4, RNF149, SEL1L2, NWD1, AP2B1, ARFGEF3, MSH4, PRODH, PTCD3, ZFAT, RB1, HJURP, ZNF7, CHD4, POLR3B,
REPIN1, PKN2, ZNF280D, ABHD12B, ATP8B3, JAK2, RNF157, LRRC3, NBAS, CDKL3, SLU7, GBP5, PPEF1, ALPI, MAP4K1, POLR2I, MROH2A, RLBP1, SEMA3C, ZFP62, INTS1, TCEANC, OR8U3, DNAH6, MOGAT3,
VPS41, PIWIL1, RREB1, SEL1L, ST18, NOS2, UGT2B7, NUDCD1, ASPG, CD163L1, PDGFRB, PCDHA11, ITM2A, PGM3, PRCC, STARD3NL, SSX2IP, MUC4, KCNK13, GRAMD2A, IGFN1, SLC12A7, ENPP1, CCDC39, PPFIBP2,
RAC3, JAG1, XIRP1, RNF13, BOLL, GPLD1, ZBTB8B, CYP24A1, IFT81, URB2, NUP88, CNTNAP2, POLA1, NLRP3, ASPM, TEX11, TKTL2, WAPL, BBS7, LRRN3, TRAFD1, TUBB4B, SLC4A4, DNAJC2, USP29,
SNCAIP, DCLK2, TCP1, PCDHGA11, NT5DC1, LAG3, GSTCD, CDC25B, ASB1, FGF5, ADGRE3, ZNF37A, OBSCN, NSUN7, MEGF11, TOR1A, MTMR10, PCDHGA8, ROCK1, NMUR2, FOXK2, DNAH5, RTL9, ANAPC2, USP6,
PARP14, FAM133A, SNX20, TPTE2, CCRL2, DDC, CALHM3, SMC1B, TLR5, LAX1, COL4A1, SOCS5, SH3YL1, ZNF623, TBC1D23, REPS2, NDST4, PYGB, CFAP91, CEP85L, AFG3L2, ADGRF1, TOGARAM1, HNRNPA2B1, WDR36,
ZNF721, SNIP1, SPATA31D4, NBPF3, CSDE1, CYP27A1, TESK2, IL2RB, ZNF449, CEP126, ZNF431, RNF17, ZNF682, MYNN, MARK1, SRSF7, CLASP1, COPB1, RTL5, AKNAD1, ZNF681, ZNF132, UBE2D4, SCIN, STOML2,
ADGRL4, AKAP9, STX5, FILIP1, ZNF518B, SLC4A10, SH3GL3, IZUMO2, CDH7, SLC26A5, AMPD1, SERPINA10, CHTF18, FZD6, DMBT1, ZNF689, ZNF605, EIF4ENIF1, IFT54, DNAI2, TRO, LRP2, NANOG, RNF123, EXTL1,
BRWD1, ACTL8, BCHE, DPYSL5, POLQ, PLEKHA6, GPR149, GUCA1C, CEP250, TTC21A, LRP1B, TENM1, HSF4, PTK2, PREB, PEX1, VPS13D, LMNTD1, DGKZ, NDC80, DSEL, MAEL, CENPP, TCEAL6, NUP210L,
COL19A1, DEFA3, EPHA5, CA1, CIRSR, CCNB3, IQCH, PELP1, CEP162, ZNF277, ADRA1A, ZNF502, CNIH1, SYNPO2, GSTA3, TTC21B, PDZD7, ADCY10, MAP7D3, GPR75, EPHB2, TRPM2, ART3, LGI2, ROBO2,
P2RX5, VPS53, ELFN2, DEK, ABCB9, EPS8, DHRS1, NAMPT, DEGS1, EEF2, STK4, PRKCZ, DENND1B, PTCHD3, POLR2B, CNTN5, AICDA, SLCO2B1, HOOK3, CDHR5, USP28, MYH7B, FAM111B, RNF185, WDR44,
ZNF837, MMP16, ZNF791, KIF11, SLC9D1, TDRD12, ESPL1, EPB41L1, HCFC1, BTBD8, FAM135B, ZNF800, CES1, MADD, DDX4, CPNE8, ESRP2, MEAF6, LIPM, IL7R, PIGN, DNAH8, MYO9B, GRIK1, SVOPL,
HSP90AA1, CPQ, TCF20, ZNF354B, SOX6, MKI67, TAF5, SAA4, ZDHHC14, MAPK6, ZBTB5, FANCC, RNF4, GJA10, DSCAML1, MSL3, CEP135, GZF1, TGM5, OR51V1, NIBAN1, CPA3, LPO, IRS4, ZNF385B,
STARD9, ADAMTS12, FMO2, CDH23, KANSL2, CYB5R3, PCDHGA4, ZNF320, FLG, ELMO1, TENM2, HSPH1, FAM149A, CD34, ANGPT1, STK36, MAPK14, HVCN1, GRK4, STPG1, RUFY2, CEP89, NRG2, ZNF750, ESCO1,
MAPK8IP3, DNAH7, GBP3, KRT16, GRIN2B, ZNF443, MTF1, TIPE3, OR6C76, APPBP2, CEBPZ, TRIP10, PYHIN1, AXDND1, GUCA1B, DHX29, EGFLAM, SLC6A12, NDC1, KIFAP3, RASA2, CLTCL1, TMC2, OCRL, CSMD3,
PUS3, NAA15, TLE4, ENGASE, YARS2, KCNV2, CAPN11, FIP1L1, OR2M3, DUSP1, TMEM126B, HEATR6, LRIG1, MEP1B, DUOXA1, NBPF10, SCN5A, HECTD1, DSG4, DIAPH2, NAV3, SLC5A9, ZNF766, FBXO25, FMO6P,
TMEM165, ZSCAN5C, CCDC122, GABBR2, MAGEC2, CTRL, CACNB3, MUC5AC, GALNT8, WDR72, MYH14, BTNL8, PDE10A, MYO5C, GPRASP1, ZNF546, ADGRL3, CNTNAP5, ARHGEF10, TAF1, RIF1, ACTR10, ZCCHC10, TAS2R40, FGD6,
LIN54, OR5H1, ATG4C, HCAR1, FAM177B, PTTG1, DOCK2, CUL5, SYT17, GBP1, TRIM37, SCAF11, POPDC2, ACTA1, KCNG2, FGF3, ACAD11, SERPINC1, JUP, TEP1, CTPS2, QSER1, SPZ1, CYP39A1, TRPA1,
VPS54, ZBED5, CORIN, FERD3L, ACKR1, CCDC54, TLK1, GON4L, NT5C1A, RANBP6, LAMA1, MYO15A, SYNE2, WDR13, CLCN5, ATP6V1A, NECAB1, SLC8A1, ARMCX3, ATP7A, KDM6A, PHIP, KDM3A, BLOC1S5, OR6K3,
XKR3, ZSWIM2, ZNRF4, TLL2, AVPR2, TYRP1, MGAM, GBP2, ITPR1, NRG1, TAS2R16, TPRG1L, FAM53B, DOCK9, SLC12A8, TESC, AGL, ZNF254, U2SURP, APOBEC4, PNLIP, DCX, UNC80, ATRX, IQGAP1,
TMC6, THAP6, CALCR, IMPDH2, CREB3L2, COL7A1, FAM193B, CPS1, PEG3, KLHL13, SUPT3H, ADGRA1, CCDC50, SLC2A14, SPATA31D1, NAIP, RASA1, KPNA7, GJC2, ZNF20, RPL9, LRRC69, ANKRD18B, SNX19, SDHA,
OR2T6, SULT6B1, EP300, FRY, MLANA, AK9, PHF14, CCDC15, ULK3, P2RY4, PTPRJ, RAB11FIP5, CCDC157, ZIM2, RAB11FIP3, ZNF418, CDH13, NXPE4, CFAP251, CAPN9, ZNF252P, SKAP2, TMEM68, TMEFF2, RIC1,
DST, AGT, ACACA, ENAM, GDPD1, GABRG3, PDE11A, TECTA, MAGT1, PLCL2, ZNF610, KCNJ6, FRMD4B, PLXNB3, IGF2R, MLLT10, ZFYVE28, ANK1, ZNF84, SPG21, LMAN1, DDX27, HMCN1, DSPP, COL9A1,
VWA8, UGT2B4, TCHH, AKNA, TRAPPC8, SERINC2, CPT1C, EPHA3, AEBP2, SPAG9, ZNF675, DTNA, SLC35G2, TSPAN5, ARHGAP40, SYCP2, PCDHA13, UPP2, SFMBT2, PLEKHA4, MAP3K1, MCCC1, KCNH4, SPHKAP, MMP21,
ATXN3, KHDRBS1, PTPN12, TTLL5, NCOR2, PALLD, AP3S2, PPP1R12C, PRKCI, TTLL8, MUC5B, HIF1A, MEGF10, CA4, IGF2, CNDP2, IMMT, SUSD2, ZNF585A, MYO1D, ZNF470, ZNF41, CD2BP2, PAN3, HSPBAP1,
MAMSTR, TUBGCP3, AARS2, FAT1, PSMA1, MAP9, AQP11, TLN1, OR7A2P, KIDINS220, IFIH1, ZP4, MGAT4C, LNX2, HMGN4, PIK3C2G, CRYAB, DOP1A, GABRA6, MYCBPAP, ABCA13, ZNF619, ACTL6A, OSBPL2, PRPS1,
PCDH17, MATN3, C4B, SLCO6A1, KIAA1210, RAB3GAP2, MSMB, PKHD1L1, MON2, ZNF709, NFASC, ABCA6, SNX5, PRKACB, HRH1, MAGI1, ATM, TFEC, ZCWPW2, LCT, UGGT2, OAS1, TRAIP, ACOXL, ATP11C,
ZNF878, RXFP2, SH3GLB2, XPO1, ECPAS, SNX14, KLHDC1, KIAA0825, ST8SIA3, ZNF334, OR2C3, GSTM2, ADAMTS16, ARMC3, PBX3, HAUS7, MXRA5, ZNF302, VPS52, UPB1, ARNT, LRRN2, URGCP, ANXA13, NCAM2,
GMFB, CD84, TTC22, MCAT, RNF128, NUP153, DYNLRB2, OBSL1, LRFN1, ZNF564, XRN2, LYSMD2, RYR1, AGBL1, CCNE2, NXF3, CRY2, GABRQ, TTLL13, BARHL2, MARCHF11, PUSL1, MAN1A2, MAGI2, WDFY3,
ENDOU, KRT9, TOX, PLEKHG2, HTR5A, CC2D2B, GRM1, AK8, TECPR1, ZNF875, SF3B1, ATXN7L2, JAKMIP2, TTN, SALL2, ZNF812P, KDM1B, ZNF280A, RTKN, COQ2, KIAA0586, CCDC88A, STXBP2, KMT2C, VLDLR,
COL22A1, FAAH2, MNMIP1, SCN7A, PASD1, ZNF107, PDZD2, ZNF180, C4A, A2ML1, RSAD2, ACY3, FRAS1, LARS1, VPS35, PSG8, LIN7C, PLEKHS1, DTHD1, OC90, DYNC2LI1, WNK3, CASZ1, FANCB, ADGRV1,
TANGO6, TLR7, GPATCH1, KIN, OR10H1, ANKRD11, USH2A, CTNNA3, TUT7, UPF1, LSS, ZNF566, CALHM6, TCL1A, CACNA1A, WDR87, OR10G3, EIF5B, PAGE1, IL18RAP, SLC16A2, GIMAP8, SEMA5B, BEND2, EHMT1,
LILRB1, CACNA1F, ENPP2, EXOC6B, USP38, OR6B1, DGKQ, MYO9A, PCF11, ANKRD12, XPNPEP1, EGF, LRRC19, TMEM41A, L1TD1, RANBP2, NUP155, SPAM1, TRIM15, PCDHB1, BLM, SACS, ATG14, SLITRK5, SCFD1,
HR, ADGRG7, ACSS3, ZNF208, AMER3, ALKBH8, PLCB4, MYOCD, OTOGL, GAGE2B, TBX18, DNAH1, TPTE, TPR, MUC19, EPB41L3, ZBTB12, METAP2, AGK, SLC36A2, FLRT3, CYP7A1, ZNF202, NUFIP1, ALAS2,
RRAGB, PPP1R37, RPGRIP1, ZDHHC7, RSPO1, SHLD2, CYP4V2, ATXN2L, DEFB129, OXCT1, HS6ST2, FGFR2, BABAM1, RNF170, LRRC43, TES, FLNA, RBM15, SLC38A6, OLFM3, OR8K3, PREX1, HEY1, NECAB2, CRISP1,
IPMK, ATP11A, ICE1, TTC16, RARA, SLC29A3, LIPT1, MELTF, FSTL4

Gene set: ESS-1
disease: sarcoma-stromal (Cell Line Ontology, CLO_0002954)
